Organism: Mus musculus
Source: Enrichr library ENCODE Histone Modifications 2015
Set type: genes marked by a histone modification in a cell type, from ChIP-seq
Resource: http://genome.ucsc.edu/ENCODE/downloads.html

Genes (2440):
Spock2, Catsperg1, Itpripl2, Pramel27, Snhg20, Syt7, Actl6b, Kcnv2, Azin2, Arhgap6, H2-Q8, Crybg3, Scgb1b2, H60c, Pcdh1, Btbd35f14, Gfi1, Or4c116, Or1ad1, Gspt2, Pim2, Gk2, Or52n20, Krtap14, Tram1l1,
Emid1, Gm13710, Stac2, Clstn1, Prr23a3, Taf7, Defa17, Rhox3c, Wdr20rt, Fzd9, Caln1, Klrg2, Pcdha1, Slc25a31, Icam1, Vax2os, Nkx2-3, Plcd3, LOC100503280, Or56a3b, Gm13276, Ptchd1, Gpx1, Adgrf4, Pcdh8,
Npas1, Epop, 1700034K08Rik, Dmtf1l, Btbd35f17, Or12j4, 4930529K09Rik, Krtap19-4, Vmn1r215, Cd59b, Mical3, Or8j3b, Gm16287, Alyreffm4, Ccdc7a, Gm4861, Slc10a4, Cask, Gm13034, Rasd1, Trim7, Vmn1r48, F11, Vim, Krtap4-26,
Scgb2b19, Foxc2, Mir496a, 4930567J20Rik, MIR3096, Mup15, Idh3g, Mir683-1, Kctd17, Boll, Pde4a, Errfi1, Myf5, BC052688, Or1j10, Plxna4, Gm15412, Mup16, Cd302, C1qtnf4, Eva1c, Pink1, Cldn5, Trim56, Tmem132d,
Utf1, Phlda1, Bicra, Tbr1, Ppp1r3f, Or52e4, Kcnk4, Adra1d, Or52e7, Kap, Slc9a5, Kplce, Brdt, Cbln1os, Duoxa2, Gm10377, Tpbgl, Mir9-1, Speer6-ps1, Map10, Reln, Or56a5, Ttc14, Ski, Brsk2,
Pik3ip1, 3830408C21Rik, 4933438B17Rik, Pxdc1, Zfp180, Cntnap1, Tcfl5, Lmo3, Frmd5, Ptpru, Spaca1, Tead4, B4galnt3, Tektip1, Stpg2, 1700045I19RIK, Scrt1, Eddm13, Catsperz, Pramel15, Nbeal2, Gad2, Krtap21-1, Mrgpra6, Or14c46,
Egr1, Fam222a, Fgf15, Otx1, Ap1b1, Vsx2, Ntn4, Cnn1, H2-M11, Gm6329, 4930548G14Rik, Gm10230, Or13a28, Lbx2, Ube2l6, Bex4, Tfe3, Ctcfl, 1700009N14Rik, Gm10791, Clmb, Mir669a-2, 9130015L21Rik, Rnf227, Kcnf1,
4930428E07Rik, Kcnk13, Srgap1, Rps6ka3, Pcdhgb2, Rph3al, Gm4847, Or52j3, Gm14819, Or56b1, Fmr1, Baiap2l1, Arhgef17, Or1o11, Mir433, Pcdhga6, Mab21l2, Flicr, Klrh1, Gipc2, Sh3kbp1, Mir329, Mir708, Or1e36-ps1, Serpina3j,
Crygf, Foxd1, Plxnd1, Cxcl16, Meg3, Smkr1-ps, Kif2b, Or2d36, Unc13c, Ltbp3, Vmn1r61, Ltb4r2, Hsf5, Semp2l1, Trp73, Krtap24-1, Dlg5, Zim3, Pcdhb7, Or1l4, Or5w1, Zcwpw1, Btbd35f4, 4931429L15Rik, Rnf113a1,
4930596D02Rik, 4933427I22Rik, Lancl3, 2610016A17Rik, Gm20110, Tlx3, Ddn, Ttll13, Rbbp7, Ubl5b, Prr30, Mup9, C920006O11Rik, Exoc7, 4933404K08Rik, Rara, 4930515B02Rik, Sim2, Srrt, Peg3, Mup7, Pycr2, Pcdhb19, Lrrc26, Reg3d,
Best1, Or1d2, Mir669m-2, Gm5166, Otud6a, Fgf4, Pcdhb12, Mir467a-7, Ca7, Krtap22-2, Foxe1, Peg13, CYPT8, Snurf, Mir680-1, Or10j27, H60b, Krt32, Gm13272, Gm833, Hes2, Msantd5f6, MIR1965, Defb36, Fgd1,
Nags, Gm5114, Nr1h2, C77370, Ndufa1, Fgf9, Or4c58, Syndig1, Gm17644, Pdk3, Gm8267, Gpr25, Rassf5, Ptchd3, Trank1, Foxl2os, 1700013H16Rik, Mir495, Rpl10l, Erbb3, Gm11240, Gas1, Gata4, Or52s6, Rbm3os,
Ddx24, Ltk, Ntf5, Itpripl1, 1700018B24Rik, Krtap6-1, 4933411G06Rik, Fabp3, Hmgb3, Pabpc2, Meioc, Rnf135, Sirpd, Fam43a, Plekhh3, Syap1, D630013N20Rik, Ebf3, Cnih3, Gm8579, Rtl5, Pramel39-ps, Runx2, Or52p1, Or1n1,
Krtap6-5, Mkrn3, Sall3, 4933400C23Rik, Cftr, Nxph4, Pllp, Btbd35f23, Fthl17c, Lhx6, Mir323, Arhgap26, Gm5886, Has3, Ifitm10, Igbp1b, Or8s2, Mup14, Mir669a-3, Hmgb4, Or10d5, Cd40, Clcf1, Lipg, Fgf2,
Or5p66, BC030476, Scgb1b30, Wasf1, Dcaf12l2, Barhl1, Foxo4, AA474331, Shroom2, Or5p56, Tdrg1, Cdkn1c, Mast1, Sumo3, Fmnl3, Or10al2, Rhobtb1, Slc35a2, Tbx3os1, Or10al4, Meox2, Ap5z1, Smgc, Tnfsf10, Mir669p-1,
Psg28, Sult2a8, Tfap2c, Slc5a5, Or12k7, Fgf3, Stxbp3-ps, Ppia, Ccl27al, Fbxo22, Zfp992, Rhox3g, Barhl2, Gramd4, Krtap19-9b, Or1j17, Kif4, Bmp2, Vmn1r47, Apol8, Kcnc1, C87977, Bcap31, Nrk, Cys1,
Krtap19-1, Rasef, Apoo-ps, Wdr13, Or56b1b, Lyzl4os, Or2b4, Nptx2, 4930467D21Rik, Sp9, Uros, Ankrd6, Gm11166, Defb43, Btbd35f2, 4930448C13Rik, Lhx8, Nell1os, Tenm3, Gata3, Zfp971, Dlgap3, Or6z6, Ssxb6, Bicc1,
Vamp3, Serinc2, Ssxb13, Gbx2, 4930470H14Rik, Rpl39l, Mir467d, Tas2r119, Or2a12, Gm2042, Tcp11, AW011738, Gm15127, Pnlip, Krt23, Myo10, Fshr, Lhx1, Rpl14, Gm10190, Phka2, Zbtb42, Dock4, Or4k52, Tekt2,
Gm12888, Hs6st2, Zfp664, Barx1, Zfp524, Zcchc14, Psmd14, 1700045H11Rik, Scgb1b20, Tmtc1, Prkx, Tlcd2, Slc25a2, Mal2, Micu2, Tmem163, Or5l13, TMEM28, Gm16497, Htr1f, L1cam, Crmp1, Mmp17, Miip, Mageb4,
Or4c3, Vmn1r187, Pzp2, Vwa5b2, Fbll1, 1700095A21Rik, Cyp2b23, Kdm3b, Alg13, Gm2381, PIH1D3, Btbd35f7, Or2a5, Arx, Hic1, Vmn1r82, Alyreffm13, Airn, Pwwp4c, 5430440P10Rik, Slc16a2, Skida1, Tsc22d3, Kbtbd13, LOC100048884,
Vmn2r12, Msantd5f8, Ina, 4930503E24Rik, Alyreffm15, Nkx2-9, Mbnl3, Ccnq-ps2, Crabp2, Krtap13-21, 1700030N03Rik, Abcd1, Nutm2, Zfp42, Esx1, Ccno, Slc16a11, Nlrp2, Krtap4-6, 1700012D01Rik, Nhs, Csf2ra, Efnb1, Srrm4, Chil3,
Cyp3a16, Krtap12-23, B4galnt1, Pramel51, Mir467a-10, Tdpoz3, Svs4, Gpc3, Fthl17f, Or2j6, H2al2b, Potefam1, Rps19-ps3, Pcdhga11, Pkdrej, G630025P09Rik, Heatr6, Sry, Ing4, 1700019M22Rik, Or4b1, Fndc10, Obox6, Cyp4b1-ps2, Sowahc,
Or4b1b, Krtap4-8, Kcnmb4, Ankrd34a, Pgbd5, Pou4f3, Hmx3, Trappc2b, Mir683-2, Foxi3, Fam240b, Cyp2a12, Cyp2a5, Rac3, Mir1199, Thpo, Zfp991, 2610524H06Rik, Pramel6, Gcnt4, Mir503hg, Rbm46, Or13a19, Podn, Mapk13,
Itga3, A930017M01Rik, Prss12, Pkp1, Artn, H2-T13, Pde8a, Tradd, Mtln, OLFR403, Pianp, Or5e1, Krtap4-25, Zfp553, Or2r11, 4933416E03Rik, Mir300, Gm5168, Zfp1004, Pou6f1, Gm5086, Mir299a, 4930429D17Rik, Gm12718, Bex2,
Tmem150a, Hdac7, Gm773, Cdx2, Dpf1, Rbm3, Ctif, Pgrmc1, Hdgfl1, 2410018L13Rik, Fes, Cyp3a59, Lipo1, Gata3os, Lhx1os, Or2g7, BC065397, Igfbp7, Or2z9, Vmn1r171, Rasl10a, Zmynd15, Msl3, Fsip2l, Adra2b,
Gm2a, Hlx, Hoxd1, Sowaha, Mir219a-1, Or56b2, Rbakdn, 7420701I03Rik, Psg27, Fbxl16, Or52b2, Krtap13-20, Cldn17, Krtap13, Izumo2, Zfp580, Or1j20, 1700030M09Rik, Celsr1, 4930401O10Rik, Zfp987, Serpinb3b, Apol11b, Mir669g, Sh3pxd2a,
Dio3os, Tmem243, Snord37, Ppp1r18, Or6b1, B4galnt4, Cygb, Prps1, Pramel14, Or6z1, Or13a24, Fgf13, Mup20, Mir409, Kcne5, Plaat1, Ptger3, Mir1190, Slc4a8, Or52n2b, Vmn2r63, Atp8b1, Btbd35f20, Fzd2, Cdc14b,
Zswim5, Vgf, Gm16430, Fgf16, Gm4884, Or5ac24, Mir212, Nalf1, Mixl1, Scgb2b3, 1700091H14Rik, Obox1, Or11g7, Foxo6, Usp26, Tom1l1, Gpat2, Tafa5, Or10a3m, Pnpla1, Mir410, Lhx2, Gm5334, Dusp14, Phyhipl,
Nrip3, Hs3st6, Cpeb1, Clic6, Fam236e, Sarm1, Taf9b, Fzd3, Ifnlr1, Btbd35f27, Zfa-ps, Ins1, Dio3, Mkrn2, Gm15881, E030030I06Rik, Sema4c, Hspa1b, H2al2c, Glb1l3, Gml2, Gprin1, Marchf9, Galnt4, Mcts2,
Cited1, Vmn1r186, Il11, Hdac6, Xk, Scgb2b24, Insm2, Fam135b, Itm2c, Or11m3, Or4c115, Acsl4, Or13p8, Spic, Krtap31-1, Znrf4, Snx22, Cyp2a4, Plagl1, Paqr9, Slco6d1, Sox7, Serpina11, Or10am5, Pudp,
Phka1, Adam19, Usp9x, Spop, Zfp764l1, Nkx3-1, Stag3, Snai3, Fads2b, Rprl3, Ltbp2, Ifi44l, Otud1, Elf2, Ttc9b, Scly, Cybrd1, Cox8c, Cdc40, Speer4a1, Ank1, Oxct2b, Pcdhb2, 2900097C17RIK, Slc25a38,
Cyp21a1, 1700097N02Rik, Ccdc178, Rnd1, Doc2a, 4933406D12Rik, Or6z5, Nhsl2, Or52n4b, Anapc4, Dpep3, Smc4, Bglap3, Cpne7, Bglap2, Igf2r, Lce3d, Or4f56, Krt31, Foxd2, Zcchc3, Prr23a2, Lgalsl2, A730082K24Rik, Nos1,
Bean1, Usp44, Cyp3a41b, 4930433N12Rik, Or51af1, Vmn2r104, 4930455J16Rik, Mir467a-8, Igf2os, Mif, Emx2, Rhox10, Or4g16, Prps2, Mir488, Galr2, Ascl5, Ofcc1, Rab9, Spata31e5, Eeig1, Serpinb9e, Mettl2, Tdrd1, Myf6,
Mup10, Mup13, Vmn2r81, Zfp747, Nacc2, Zfp970, Shc4, Krtap12-1, Gm10058, Serpina6, 1700128F08Rik, Gpat3, Stac, Zfp873, Ankrd33, Celsr2, Pou3f3, Radil, Krtap12-22, Or5bw2, Igdcc4, Or10a2, Tbl1x, Ube2d2b, Klkb1,
5730507C01Rik, Rgmb, Dzip1, Mir297b, Or1ak2, 9530002B09Rik, Myo5b, Usp29, Or1j16, Or4d6, Hs3st3b1, AAdacl4fm3, Fthl17a, Vangl1, 1700025F24Rik, Hnrnpa1l2-ps2, A230070E04Rik, Pcdha10, Atf3, H2bc27, Or2t1, Ccr10, Nudt10, Aadacl4, Ascl4,
H2-Q10, Adnp2, Gm12505, Trim67, H2-Q9, Pcdh15, Btbd35f3, BB283400, Kif3a, 4921513I03Rik, Or5p78, Nat8l, Slc44a5, Pate3, Hs6st3, Dmc1, Capn10, D16Ertd519e, Cdr2l, Fthl17d, Scnm1, 4930481A15Rik, Tcl1, Tbce, Btbd35f28,
B630019K06Rik, Trim47, C030007H22Rik, Phlda2, Map6, Cldn13, Vmn2r11, 4930520P13Rik, Or6c2, 4930578E11Rik, Or51b4, 1700010B08Rik, Nfic, Krtap6-3, Loricrin, Man1c1, Cdv3, Uncx, Cd63, Usp28, Gm5934, Ikzf3, Dmrtc2, Dtx4, Ankrd55,
Ptgdr2, Grb10, Pcdhac1, Gml, Cyp11b2, Cfap92, Tspan17, Nfe2l3, Rnf157, Wdr76, Tnrc18, 4930448K20Rik, Chia1, Wasf3, Tacr3, Dll1, Alyreffm1, Gm10375, Slc16a7, Btnl2, Scgb1b24, Ap1s2, Rabep2, Ceacam14, Mafa,
Or2j3, Pcdhb13, Gm10487, Lmtk3, Cacna1g, Or7a41, Garem2, Nrbp2, Dlg3, Scgb1b3, Or6z3, Klf14, Tdrd5, Trim80, Taco1, Vmn1r46, Stk26, Or3a1d, Maml2, Npr1, Nrxn3, Qprt, Fkbp5, Gls2, Ogt,
Sox30, Or4g17, Pitx3, Cdkl5, Runx1t1, Krtap11-1, Slxl1, Klra4, Slc18a3, Pcdhga1, Zfyve28, Hykk, Rab34, Ceacam5, Gm41, Pcsk4, Magea5, Mir154, Rbpms2, Scgb1b29, Tbx4, Efcab6, Nrtn, Prl2c5, Or3a1c,
4930519F09Rik, Or12j3, Or56a4, 9030619P08Rik, Mrm1, Gpm6b, Kis2, Epn2, Eif1ax, Col8a2, MIR193, BC051019, Krt39, Olfm4, Tex19.1, 1700101O22Rik, Cldn16, Zfp579, Tmem117, Gm6567, Atp9a, Gm17762, Rtl3, Ate1, Gucy2e,
Hoxd13, Mir3071, Gm16404, Dlx1, AY512931, Bmal1, Kcnq4, Mir5046, Defa38, Gpr137c, Frmd3, Gm1140, Ndn, Prop1, Vmn1r169, 6720468P15Rik, Mir1948, Btbd35f12, Bicdl1, Vmn1r51, Or10q1b, Adrb1, Paxbp1, Mir5135, Smim10l2a,
Gsc2, Mmp1b, Cyba, Egr3, Or1af1, Alyreffm8, Pdzd4, Cd300lg, Rex2, Ssxb3, Shox2, Gm15104, Plekhd1, Plp2, Or8u8, Krtap6-6, Rpl36a, Sgsm1, Krtap26-1, Cyp2d37-ps, Ciart, Or10p1, Olig2, Cyp2g1, Or1n2,
Cdr1, Fam170a, Or52n4, Zbtb10, Ttc34, Pcgf2, Wnt1, Mamld1, Macc1, Alyreffm6, Pcdha7, Duxf4, Ddx19b, Rbm46os, G6B, Ccdc7b, Eif5a2, Vmn1r56, B4galnt2, Vmn1r168, Fam47c, MIR5109, Eif4a3l1, Ccdc92, Klhl34,
Tmprss12, Hspa1a, 2610035F20Rik, Nlrp5, Gm3428, Dgka, Fnbp4, Magea8, Dux, Syt2, Uimc1, 4930599N23Rik, 4930563M20Rik, Pramel7, Psg18, Adap2, Zfp981, Maged1, Ocln, Or10g7, Zfp772, 2310016D03Rik, Znf41-ps, Ptpdc1, Foxc1,
Hand1, Hmx2, Krtap31-3, Ctag2, Tsga8, Ctag2l2, Tmem151a, Ybx2, Plxnb2, Il36a, Adora2b, Gcgr, Hcn2, Bex1, H2bw2, Or52s19, Rhox4g, Grin3b, Phf6, Ift80, Speer2, Hivep3, H2ac1, Krtap16-3, Or10d1b,
Emd, 1700084J12Rik, Ammecr1, Morc2b, Gm17821, Mfap1a, Mir467a-4, Abcb7, Csl, Eif1ad3, Atxn7l1, Sema7a, Sdc3, Msx3, Cldn7, Krtap6-2, Gm2721, 4933421I07Rik, Rhox3f, AI848285, Or52d3, Kcna7, Foxj1, Foxl2, Fam120c,
Gm14858, Pinc, Gm4836, Mir882, Kif4-ps, Peg10, Gm3985, Kcnh3, Dbx1, Nfil3, Rtl6, Pramel25, Naa11, Spin2j, Gm13288, Tmem132cos, Wbp2nl, Mn1, Acot11, Gm7550, Ppp1r36, Mmp23, Lypd4, Htatsf1, H1f7,
Mir412, Foxd3, Oog3, Spata31e4, Pomgnt1, Ckb, Gm10486, Or1b1, Ubqln5, Krtap19-5, Cyp2a22, Trhde, Serpina1d, Gm16405, Fcnb, Lrrc73, Pabpc6, Gm10220, AI606473, Tesc, Pik3c2a, Magel2, Asap2, Sox4, Mtcl2,
Gm10439, Ar, 4921508D12Rik, Gm5126, Pcdhga7, Eef2, Slc29a4, Gm266, Clec4a3, Ccnd2, Or52u1, 2700046A07Rik, Plce1, Xkr6, Pom121l12, Mycs, Hmx1, Cep76, Sidt1, Cyp2b9, Acp5, Gm15091, Zfp600, 1700046C09Rik, Krtap31-2,
Incenp, Fthl17b, Or4m1, Or1e1c, Pramel1, A630077J23Rik, Zfhx2os, Zfp982, Fbxo46, Cstf2, LOC100502924, Or7e165, Mup2, Plppr5, Or2h1b, Zfx, Aldoart2, Cyp3a57, Dnajb3, Ppp4r4, Ano10, Rasl11a, Pramel31, Fam163a, Cadm1,
Or13a27, Gjd3, 2810429I04Rik, Or14a256, Or2g25, Col9a1, Rnf26, Nap1l5, Cdc42ep1, Dusp9, 1700044K03Rik, Nodal, Gm6249, Tmc2, Syngr3, Cypt12, Gm6260, Tex11, Mup17, Gm14325, Mug1, AF366264, Or10s1, Pnck, Nkx2-4,
Ly6k, Lbx1, Nlrp4e, Dlgap2, Amdhd2, Defa29, Dgkk, Pdzrn4, Galr3, Serpina1b, Dpysl5, BC061194, Mtrf1l, Zfp984, Atp2b3, Sms, Gm5169, Kcnc2, 9530068E07Rik, Lonrf3, Vmn1r62, Bccip, Ovol1, Vmn1r59, Pdha2,
Lhx9, Las1l, 4933401B06Rik, Trap1a, Lrrc30, Gstz1, 9030624G23Rik, Sycp2, Gm20362, Msantd5f10, Grin1os, Snhg26, Marveld1, 9830132P13Rik, Edc3, Pabpn1l, Zfp575, Or8g24, Gykl1, Nudt16l2, Dll4, Ebf4, Ldlrad4, Vmn1r65, Otud5,
Zp4-ps, Trmt10c, 2310034G01Rik, Krtap4-22, Magea2, Zfp629, Mterf1a, Gsx2, Mos, Gm10416, Rps4x, Pola1, Trim44, Prame62, Zrsr2-ps1, Krt34, Plek2, Magea6, Zfy1, Kdelr3, Pcdhac2, Pcbp3, Or2z8, Ankrd9, Slc22a13,
Diaph2, Psg29, Pramel26, 2810459M11Rik, Ints6l, 5730460C07Rik, C1ql1, Esp24, Krtap4-16, Ryr3, Septin10, Epha7, Tpbg, Gpr157, Cacng1, Stmn3, Neurog2, Krtap8-1, Abcb9, Rrn3, Nlrx1, Obscn, Rab15, Gipr, Sycp3,
Kcnb1, Or7a42, Gm13040, Gm7538, Fgfr3, Apln, Pramel16, Hes5, 1700071K01Rik, Fgf8, Zfp36l3, Or1p1, Gp1bb, Sult2a4, Or11j4, Tktl2, 4930470P17Rik, Defb23, Ankrd63, Mir1963, Celsr3, Oxct2a, Pramel21, Plekhd1os, Fmr1os,
Btbd35f15, Eif1ad6, Lin7b, Csta2, Nuak2, Huwe1, G6pdx, Pcdhb11, Ebp, Hapstr2, 4930572O13Rik, Ccer1, Ovol2, Gm5592, Dmrt2, Angptl6, Mapk8ip1, Pcdhb1, Nab2, Cypt15-ps, Gm15097, 4930544M13Rik, Henmt1, Alyreffm7, Or10g9b,
Tubb2a-ps2, Or1e22, Msantd5f7, Cnn2, Mafb, Abcg2, Nnat, Kdr, Mgat4e, Selenon, Mup21, Cplx4, Hcfc1, Zfp277, Mypop, Ndufb11b, Mir541, G6pd2, Ubqln2, Gm3893, Gm13275, Lox, Tapbp, Vax2, Dcaf8l,
Plekhg3, Cbr2, Psg25, Ctsf, Flna, Igf2, B3gat1, Tubb2b, Klra18, Smagp, Vmn1r238, C1ql4, Prph, Xlr5a, Cts6, Ccdc202, Rhox3e, Klk12, Or2y3, Six4, Senp6, Avpr1a, Impact, D530049I02Rik, Gm5071,
Gm7977, Fscn1, Zswim6, Kcnab3, Ylpm1, Pcdhb18, Jkampl, Rab31, Triml2, Aspdh, Rbm38, Gnas, Sh3bp5, Zfp46, Pcdhgb8, Kbtbd7, Gm8580, Peg12, Tmsb4x, Mir1952, Dusp4, Ceacam3, Pramel30, Vmn2r14, Krtap4-23,
1700028P15Rik, Bclaf3, Gm5916, Tcp10c, Or4f7, Fosl1, Zfp668, Lin7c, Vmn1r64, Or5p5, Mir377, Cd209c, Wfdc15a, Mir669j, Or3a10, Pkib, Mecp2, Lrg1, Ncmap, Pcdhb14, 1700022A22Rik, Pcdhga9, Zfp268, Prr23a1, Gm10096,
Podxl2, Myrip, Eif1ad8, Ca4, Smc1a, Aldoart1, Adprs, Or10j5, Ddx17, Pom121l2, Spn-ps, Fam171a2, Zfp997, Comp, Smim45, Slc6a8, 4930448I06Rik, Pstpip2, Or52n5, Dusp8, Vmn1r42, Tex24, Cypt1, Gpc2, Gm19345,
Efna1, Cyp46a1, Rpf2, Tdpoz7, Ftsj1, Anapc7, Nkx6-1, Pax6, Pdgfb, Parp12, Nr2e1, Epha8, Bcor, 2210417A02Rik, Trpc3, Trim52, Cartpt, Pcdhga4, Krtap9-5, Epb41l4b, Kremen2, Or9g4b, Ssxb10, Dmrtc1a, Zic2,
Chrd, Or1j13, Gm7337, Mroh5, Slc30a3, Or10g6, Coro2a, Tbx2, Pparg, H2-Q1, Pcdha5, Fem1al, Nono, Zfp518a, Obox5, Sgce, Pdxk-ps, Ccdc71, Rps4l, Bcl2l11, Ssxb5, Gm4297, Tollip, Pwwp4b, H2-M2,
Usp17lc, Tmem132c, Or6c213, Cd209b, Gk, Btbd35f10, Atn1, Luzp4, Fgf11, 4921509O07Rik, Hspa2, Or1j14, Asic1, Map7d2, Hapln2, Or3a4, Mir669p-2, Mmp11, F8a, Or4a81, Gm12633, Kcng3, Lrp4, D930048N14Rik, Slc2a13,
Ftmt, Ssr4, Pogk, 1700020G17Rik, Pdcd7, Nkx2-5, Zfp709, BB287469, St6gal2, Ncoa4, Vmn1r208, 4930524C18Rik, Tas2r122, Adgrv1, Oog2, Or13a22, H2-Q6, Nbl1, Epb41l1, Or4k38, Ncoa1, Gm17019, Mir127, 4930442J19Rik, Ddx4, Gm10280,
Pld5, Satl1, Gpr158, Asic4, Scgb2b23-ps, Or4f52, Kcnd1, Vmn2r29, Gm12070, Ajm1, Dgke, Dapk3, Silc1, 1700095B10Rik, Fmr1nb, Cbln1, Mael, Cadm3, Trnp1, Fgf18, B4galt5, Eif1ad7, Cavin1, Or5p80, Rab10os,
2810047C21Rik1, Cacna1b, Rhox6, Speer9-ps1, Yipf6, Scg3, Actg1, Pcdhb10, 1810019D21Rik, Zbtb33, Or9k2, Yes1, 4930431F12Rik, AY761185, Sox11, Xist, Krtap4-9, Aplp1, Mir369, Cgas, Gm16793, Reg3g, Atp11c, Irx5, Alkal2,
Mageb6b1, Cst12, Gm11762, Supt3, Pwwp4a, Cyp2c40, Adgrf2, AIM1, Or52l1, Gm14625, Reg1, Siah1b, Cyp3a11, Gm15107, Ebf2, Brcc3dc, B230214G05Rik, Slco1a6, Bik, Dazl, Reep6, Gm9054, Cbr3, 6820408C15Rik, 1700001K23Rik,
Pcdhb4, Gm5797, Creg2, Shisa3, 4933412E24Rik, Serpina5, Mir466, Hba-x, Efemp2, Arhgap29, Gm4971, Tmem174, Plk5, Cabp7, Or2aj4, Fv1, Gm5860, Mgat3, Pnma8b, H2-K2, Vmn2r17, Zfp345, Timm10, Clca4c-ps, 1700017J07Rik,
Wnk4, Or56a3, Prl2c2, Mmp28, 4933424G06Rik, Fmo13, Mir467a-5, Ascl2, Rilpl1, Galnt6, She, Cd70, Wnt10b, G630093K05Rik, Gm6194, Fhl1, Prl2c3, Rprl2, Zxdb, Tmem119, Pramel24, Rbpms, Efnb2, Arsj, 1700049L16Rik,
H2ax, Ndufa6, Brat1, Cyp4f37, Gm15455, Obox2, 4930488B22Rik, Prr22, Obox7, Nxf2, Akr1c21, H1f0, Or5p54, Rtn4rl1, Gk5, Krtap4-7, Plekha4, Usp17la, Slc38a4, Apoo, Cyp3a44, Scgb2b26, Rgl3, Tab3, Zic3,
Jdp2, Mir335, Or13l2, Mir3106, 1700001L05Rik, Timm8a1, Adam6a, Tpm2, Ptprs, Bmpr1b, Zrsr2, Ctsr, Or5h19, Serpina4-ps1, Or52x1, Sox3, Crisp2, Krtap1-5, Pnliprp2, Rrs1, Gm14322, Sycp1, 1810018F18Rik, Sec14l1, Kcnk18,
Ldoc1, Cyp3a41a, Krtap16-1, D730045A05Rik, Or5m3b, Bcr, Stag2, Miga2, Efs, Or10ac1, Shroom1, Sstr1, Esrp2, F730043M19Rik, 4930474N05Rik, Pyy, Or5ac25, Phyhip, Fam184a, Aldh1a2, Hoxa9, Hprt1, Hhex, Cldn34c1, Psmg2,
Hes7, Spata31e3, Fthl17e, Ncoa3, Cacna1a, Irf5, 1700029M20Rik, Dtd2, Sbf2, Defa-ps12, Pcdhb21, Or4k50, Vmn1r167, Phf8, Mrgprb5, Foxd4, Ephb3, Gpr176, Tubb4b, BC068157, Or2g1, Or10q12, Nup62cl, Nphp3, Cbs,
Pcdhgb5, Fras1, Dnaaf6, Cntn1, Mir682, Gm3230, Prr18, AY761184, Mab21l1, Tex13b, Rtn4rl2, Sspn, Coch, Ptch2, Mepce, Il17d, Srms, Aars1, Lgsn, Adad1, Hes1, Pde1a, Mrgprb8, Or13a21, 1700023F02Rik,
Cdkn3, Zfp711, 4933405O20Rik, Nr6a1, Or8g54, Jade1, Pcdhga12, Rpp25, Mast3, B020014A21Rik, Caskin1, 6430411K18Rik, Syce3, Id3, Pcdhga8, Gm5347, Hlf, Ggn, Kbtbd6, 2310079G19Rik, CYPT7, Hccs, Gm20187, Cystm1, Tpm1,
Gm14692, Btbd35f18, Spem2, Or2bd2, Mcam, Dcaf12l1, Slc35e4, Cldn8, 9330179D12Rik, Btbd35f5, Shisa7, Camk2n2, Tmem185b, Pramel4, Ihh, Pwwp4d, Or11g2, Pcdhga3, Lurap1, Rhox13, 4930413E15Rik, Pcdhb8, Jam3, Ddx25, Pxt1,
Rpl10, Mir1247, Cyp3a25, Clcn4, Arhgap31, Reg3b, Lysmd1, BC048507, 1700092E19Rik, Rprl1, 1700001J11Rik, Mir326, Sowahd, Tmem121b, Mfap1b, Amigo2, LOC100043315, Mfap3l, Dmtn, Bspry, Zfp534, Morf4l1-ps1, H2bc1, 4930591A17Rik, Slc25a5,
Xlr5b, Obox3, Zranb2, Scgb2b20, Plcz1, Plxnc1, Sptbn4, Hsd17b2, Gpr6, Vash2, 4930503E14Rik, Trim17, Fignl2, Nucb1, Spsb1, Lhx4, Vmn2r-ps60, Glis1, AU022751, Rlim, Or13c25, Hbq1a, Ceacam11, Klrb1a, Mup12,
Rap2c, Or6z7, Zfp646, Slc30a2, Rarg, Slc7a8, Oplah, Tmem221, Tmem200b, Cyb5r1, B230323A14Rik, Or7c70, Fndc5, Kif26b, Mkx, Sohlh2, Ppp1r14bl, Onecut2, Dlk2, 3100003L05Rik, Gm10488, Cldn6, 6430548M08Rik, 1700025K24Rik, Nefh,
Lgi2, Rbm10, Chrm4, Prkce, Dlx4os, Krtap13-24, Abtb2, Gm20172, Dnah8, Ano5, Tuba3b, Mei1, Slc35d3, Ophn1, Btbd35f16, Mir681, Fbxw15, Prob1, Irf2bpl, Vmn1r176, Rps6ka1, Adra2a, Zfp280c, Pramel11, D030025P21Rik,
Cldn3, Mir669a-10, Zfp980, Ca14, Hsbp1, Efcc1, 4930429F11Rik, Tubb6, Rnf145, Defb7, Gipc3, Or4k15c, Gm14207, Phldb1, Cldn18, Dhx40, Dusp5, Fbxw24, Nup50l, Rhox4f, Sirt5, Pcdhga10, Slc26a4, Gm4850, Csnk2a2ip,
Hectd2, Kcnk12, Pou3f4, Or1e1f, C330011F03Rik, D430020J02Rik, Or51a25, Rbmxl2, Msantd5f9, Pcdha9, Slc26a10, Mir667, Or1ad8, Aadacl4fm1, Mrgpra4, Or52e5, Abhd15, Cadm2, Cyp26a1, Gm10635, Ndufb11, Ctsm, Tdpoz2, 4930590L20Rik, Defa40,
Pcdhgb1, Ckap4, Adgra2, Cnksr2, 4930502A04Rik, Rab33a, Pcdhgb6, Mdga1, Gm15080, Crtap, Naa10, Hoxd9, Hspa1l, Usp51, 1700006F04Rik, Rslcan18, Ppm1n, Or10h1, Or1ad6, Klf2, Osmr, Ifi44, Zxda, Morc4, Osr2,
Pramel3d, A330032B11Rik, Zbtb40, Slco6c1, Mir467a-2, Acads, Pcdha4b, Neb, Prpsap1, Sox21, Or10q1, Slco6b1, Cyp2j11, Sod2, Abhd8, Gm14632, 1700001F09Rik, Btbd35f11, Elob, Vma21, Disc1, Isyna1, Eda, Tsku, Pitpnm1,
Igdcc3, Pced1b, Krtap4-27, Mrgpra3, Ddx43, N4bp3, Isl2, Spata22, Lingo3, Rusc1, Trim62, Card10, Cd14, Pramel17, Smarca5, Pja1, Or52e8, Foxred2, Il6ra, Or1e17, Ccdc112, Plekhg4, Rbp3, Oxgr1, Mir669k,
Prl2c4, Lfng, Gpc4, Tnxb, Rhox9, Fam131a, Serpinb9f, Gm5591, Macroh2a3, Gm904, Zfp998, Vmn1r124, Wnt3a, Guca1b, Gm19303, Rtbdn, 4930546C10Rik, Mup5, Taf7l, Txlng, Tas2r107, Zfp143, Pou3f1, Zar1, Mup19,
Nefm, AU023871, Chic1, Cyp1b1, Or10j3, Zfp185, Ribc1, Gm7134, D1Pas1, Zfp1003, Prdm14, Piwil1, Or6c201, E030025P04Rik, Col19a1, Hsd17b1, Slc6a4, Arl9, Rcvrn, Acbd4, Ifnar1, Asb18, Gm10147, Hey1, Or5d18,
Capza3, 1700020M21Rik, Frzb, Nog, Col6a5, Akain1, Nptxr, Ucn, Or5ac15, Krtap3-2, Oog1, Irs4, Gpr50, Kcnb2, 4930555G01Rik, Orai2, 1700047E10Rik, Drd3, Slc24a3, Emx2os, Igfl3, Nt5c2, Cep164, Pcdhgb4, Pcdhga5,
Or2y16, Pcdhb20, Rhbdf1, 4933406F09Rik, Gkap1, Eva1b, Serpina3k, Gdf11, Ott, Chd3, 4930474H20Rik, Nr0b1, Nwd2, Pcdhb5, Ptpn21, Zcchc18, Gm19277, Cilp2, Tdpoz4, Usp27x, Pcdha12, 4933404O12Rik, Cgnl1, Sez6, 4930519F24Rik,
Tasor, Or7g30, Mgat4f, Sim1, Cxxc5, Cdc50b, Mir183, Pcdhb16, Gm9839, Maneal, Or8s5, Gm20756, Esam, Plec, H2ab1, Odad1, Thoc2, AI314831, Kcng1, Pcdhb6, Mir3093, Htr2c, Fam131b, Atrx, Syn1,
Ces5a, Rabif, A330093E20Rik, Fam174c, Cacnb3, Defa3, 0610009L18Rik, 4930568E12Rik, Tmem164, Gm8096, Igfbp4, Eef1e1, Gm16677, Praf2, Pdzd11, Mir3108, Mid1ip1, Adam34l, Ramp2, Usp17lb, Nudt11, Spag11b, Srebf1, 4921531P14Rik, Rundc3a,
Txndc16, Tekt5, Aurkc, Chst7, Or6d12, Mup1, Foxb1, Abcc12, 1700010J16Rik, Ppp2r5a, Cx3cl1, Nsd1, Naa38, Tmem270, Btbd35f21, Samd4, Actbl2, Mir669m-1, 9430069I07Rik, Dsp, 2310065F04Rik, Gm14295, Map3k15, H2-Q7, Or10u3,
Rbm20, Notum, Pramel3e, 4930529C04Rik, Jun, Myo5a, Pcdhb17, Cdk5r2, Gm13057, Vmn2r69, Vmn1r60, Or12j2, Wt1, Kcnq1ot1, Tmcc3, Arvcf, Mir669c, Gm4349, Pcdhb3, Gm14379, Nptx1, Elavl3, Gm14525, Pcdha8, Fgd4,
Or5p4, 1700018B08Rik, Vmn2r121, Zbtb22, Nkx1-2, Tescl, Acmsd, Tdpoz5, Nlrp5-ps, Gm5935, Taf7l2, Mir431, Or5p59, Six1, Vmn1r41, Lrrc10b, Cyp2b19, Osbpl6, Krt33a, Hoxc9, Parp16, Or10w1, 3830403N18Rik, Pcdh19, Gm15085,
Pbp2, Bcorl1, Gm13238, Mup11, Dock6, Slc8b1, Pcdha6, Rnf148, Spint1, Gpr4, Heatr5a, Hey2, Hsf4, Matcap1

Set: H3K9me3 erythroblast mm9
